Organism: Homo sapiens
Source: DISEASES (Jensen lab), knowledge channel; confidence from 1 to 5

Genes annotated directly (2):
- SAA1 (serum amyloid A1): confidence 3, AmyCo
- SAA2 (serum amyloid A2): confidence 3, AmyCo

Term: fungal infectious disease
A disease by infectious agent that results in infection, has material basis in Fungi, which pass the resistance barriers of the human or animal body.
Identifier: DOID:1564
Synonyms: Fungal Disease; fungal diseases; Fungal Infection; fungal infections; Fungus Disease; Fungus Diseases
Parent terms: is a Bacterial Infections and Mycoses
Child terms with annotated genes: osteomyelitis (2)
